# ciliary base (GO:0097546)

Organism: Mus musculus
Source: miEAA, GO Annotations indirect mature

microRNAs (68):
- mmu-let-7b-5p
- mmu-miR-10a-5p
- mmu-miR-10b-5p
- mmu-miR-1195
- mmu-miR-1199-5p
- mmu-miR-124-3p
- mmu-miR-125b-2-3p
- mmu-miR-133a-3p
- mmu-miR-139-5p
- mmu-miR-149-5p
- mmu-miR-153-3p
- mmu-miR-15a-5p
- mmu-miR-17-5p
- mmu-miR-181a-5p
- mmu-miR-181b-5p
- mmu-miR-181c-5p
- mmu-miR-181d-5p
- mmu-miR-185-5p
- mmu-miR-1896
- mmu-miR-1912-3p
- mmu-miR-1931
- mmu-miR-1943-5p
- mmu-miR-1946a
- mmu-miR-1946b
- mmu-miR-1948-3p
- mmu-miR-1955-3p
- mmu-miR-19b-3p
- mmu-miR-223-3p
- mmu-miR-224-5p
- mmu-miR-26a-5p
- mmu-miR-298-5p
- mmu-miR-3064-5p
- mmu-miR-3074-2-3p
- mmu-miR-3082-5p
- mmu-miR-3085-3p
- mmu-miR-3087-3p
- mmu-miR-3089-5p
- mmu-miR-3097-3p
- mmu-miR-30e-5p
- mmu-miR-324-3p
- mmu-miR-335-3p
- mmu-miR-339-5p
- mmu-miR-340-5p
- mmu-miR-3470a
- mmu-miR-3473a
- mmu-miR-362-5p
- mmu-miR-363-5p
- mmu-miR-376c-3p
- mmu-miR-377-3p
- mmu-miR-425-5p
- mmu-miR-467f
- mmu-miR-5135
- mmu-miR-546
- mmu-miR-568
- mmu-miR-665-3p
- mmu-miR-669g
- mmu-miR-669m-3p
- mmu-miR-679-3p
- mmu-miR-690
- mmu-miR-706
- mmu-miR-709
- mmu-miR-717
- mmu-miR-758-3p
- mmu-miR-759
- mmu-miR-7b-5p
- mmu-miR-804
- mmu-miR-876-5p
- mmu-miR-882
